Scaphirhynchus platorynchus: curated Gene Ontology annotations
Source: UniProt-GOA
Evidence codes: ISS sequence or structural similarity

mitochondrial inner membrane (cellular component, GO:0005743)
- mt-cyb (Cytochrome b): located in, ISS
- mt-co2 (Cytochrome c oxidase subunit 2): located in, ISS
- mt-co1 (Cytochrome c oxidase subunit 1): located in, ISS

respiratory chain complex IV (cellular component, GO:0045277)
- mt-co2: part of, ISS
- mt-co1: part of, ISS

cytochrome-c oxidase activity (molecular function, GO:0004129)
- mt-co2: enables, ISS
- mt-co1: enables, ISS
